# Breast Cancer Lymphedema

Organism: Homo sapiens
Source: DisGeNET, all sources
Class: Disease or Syndrome

Score below 0.1, mostly text-mined (7):
ALB, CDK4, DNMT3B, PIK3CA, PIK3CB, PIK3CD, PIK3CG

UMLS: C4277512
